Organism: Homo sapiens
Source: GeneSigDB
Tissue: Stem Cell
Study organism: Human
Platform: Custom cDNA Array
Source paper: PMID 18395814, Table1b1

Genes (44):
- STS (steroid sulfatase)
- SLC20A2 (solute carrier family 20 member 2)
- SLC6A12 (solute carrier family 6 member 12)
- CLK2 (CDC like kinase 2)
- MATK (megakaryocyte-associated tyrosine kinase)
- MDH2 (malate dehydrogenase 2)
- NUMA1 (nuclear mitotic apparatus protein 1)
- F10 (coagulation factor X)
- NCOA6 (nuclear receptor coactivator 6)
- MBP (myelin basic protein)
- CAPZA2 (capping actin protein of muscle Z-line subunit alpha 2)
- PLXNB1 (plexin B1)
- VASP (vasodilator stimulated phosphoprotein)
- SELENOP (selenoprotein P)
- MON2 (MON2 regulator of endosome-to-Golgi trafficking)
- PLP1 (proteolipid protein 1)
- REV3L (REV3 like, DNA directed polymerase zeta catalytic subunit)
- ARF1 (ARF GTPase 1)
- G3BP2 (G3BP stress granule assembly factor 2)
- CCNDBP1 (cyclin D1 binding protein 1)
- ALB (albumin)
- NELFCD (negative elongation factor complex member C/D)
- PTGDS (prostaglandin D2 synthase)
- LAMA3 (laminin subunit alpha 3)
- CLU (clusterin)
- AKR1B10 (aldo-keto reductase family 1 member B10)
- MRPL23 (mitochondrial ribosomal protein L23)
- RAB1A (RAB1A, member RAS oncogene family)
- WSB2 (WD repeat and SOCS box containing 2)
- FOLH1 (folate hydrolase 1)
- GLS2 (glutaminase 2)
- DDX1 (DEAD-box helicase 1)
- GCDH (glutaryl-CoA dehydrogenase)
- ADH1C (alcohol dehydrogenase 1C (class I), gamma polypeptide)
- LCP2 (lymphocyte cytosolic protein 2)
- PAFAH1B1 (platelet activating factor acetylhydrolase 1b regulatory subunit 1)
- PCBD1 (pterin-4 alpha-carbinolamine dehydratase 1)
- LST1 (leukocyte specific transcript 1)
- ANXA3 (annexin A3)
- GCN1 (GCN1 activator of EIF2AK4)
- GGA1 (golgi associated, gamma adaptin ear containing, ARF binding protein 1)
- GMPR (guanosine monophosphate reductase)
- GART (phosphoribosylglycinamide formyltransferase, phosphoribosylglycinamide synthetase, phosphoribosylaminoimidazole synthetase)
- DRG1 (developmentally regulated GTP binding protein 1)

Signature: StemCell_Yang08_49genes
Table 1b. Selected Genes Differentially Expressed in High-Grade Astrocytomas (Genes down-regulated in gliomas)
